Organism: Homo sapiens
Source: Enrichr
Each entry lists genes read from a pathway figure of a published paper.

PMC5766549 F4: PCLO, CDON, AR, STAC, CASTOR3P, OLAH, CHM, SCAP
PMC5766603 F5: SLA, HP, ADM, NRTN, PRPH
PMC5767254 F2: TLR2, MYD88, TRAF6, IRAK1, TLR8, IRAK4, FOXO3, ATG12
PMC5768609 F1: TLR2, TES, TLR1, TAB2, TAB1, TLR4
PMC5768915 GA1: SOX2, STAT3, LEPR, SOX9, FGFR2
PMC5770468 F8: SRC, MAPKAPK2, GRB2, EGFR, CS
PMC5770609 F3: GSK3B, APC, SMO, SUFU, GLI2, GLI1, GLI3
PMC5940272 F1: TBK1, IRF5, IRF3, NOD2, CGAS, TLR4
PMC5771830 F5: EGF, MYC, OGT, KRAS, HIF1A
PMC5772929 F1: RHEB, BAD, TSC2, TSC1, MTOR
PMC5773092 F7: LUM, SHH, HRAS, MMUT, BRAF, KRAS
PMC5774249 F8: SOCS3, POMC, STIM1, TRPC5, PDK1, JAK2
PMC5774495 F4: CYLD, SYK, CTSK, IFNG, MITF, IRF9, BLNK, TRAF2
PMC4814376 F1: FGF15, FGF19, FGF21, FGFR1, FGF1, FGFR4
PMC5775519 F2: STAT1, STAT2, IRF9, IFNAR1, IFNAR2
PMC5776165 F1: ATF2, MEF2A, MEF2D, MEF2C, MYC, ELK1
PMC6996149 F4: HSD3B7, CYP27A1, CYP7B1, CYP46A1, CH25H
PMC5777317 F1: AIP, ARNT, CYP1A2, AHRR, CYP1A1, AHR, CYP1B1
PMC5777349 F9: CCL12, STAT3, ANXA7, CCL2, IL6ST, APLN
PMC5777710 F13: TGFB1, SMAD3, SMAD2, NOX4, CDK2
PMC5777733 F12: PIAS4, TF, TRF, MET, PIAS1, PIAS3, SAE1, PIAS2
PMC5777751 F6: CXCL10, SRC, TRA, CXCR3, CHAT
PMC5777758 F5: CDKN2A, CDK6, CDKN2B, CDK4, CDK2, CDK1
PMC5778108 F1: BCR, RELA, CD40, LTBR, LTB, RELB
PMC5778124 F6: MYD88, CD40, TRAF6, IRAK1, TRAF3, TNF, RELB
PMC5778467 F7: SSB, TDP2, PARP1, PNKP, TDP1, XRCC1
PMC5778882 F1: SRC, AXL, STAT3, ELMO2, GRB2, GAS6
PMC4023866 F1: TRAF6, TAB2, CD14, TAB1, TLR4, CLPX
PMC4163606 F1: SOCS3, MRAS, SOX2, STAT3, LIF, NANOG, KLF5
PMC5782799 F5: CCNA2, IL4, ZZZ3, POGLUT2, UBC, ZBTB16, ZDHHC13, PTMS
PMC5783597 F7: CCR2, SHH, CCL12, SMO, CCL2, GLI1
PMC4945639 F2: ZNRF3, GSK3B, APC, LRP6, LRP5
PMC4907392 F5: WWTR1, SMAD3, YAP1, SMAD2, SMAD4, SMAD7
PMC5786553 F1: DES, EDA, FADS6, GLA, FADS1
PMC5787447 F2: G6PD, CDK6, G6PDX, CDK4, PTEN, DNMT1, EZH2
PMC5787447 F3: CDKN1A, IQGAP1, BMI1, EZH2, TSHR
PMC5787545 F1: IL17A, TLR2, NPS, NOD2, NLRC4, TLR6, TLR4, MLN
PMC5788639 F6: CCND1, AKT1, IGF1, BRAF, ESR1
PMC5788694 F4: ATG3, CYBB, NCF1, ATG7, MTOR, ESR2, ATG5
PMC5789368 F1: RHEB, TFEB, TSC2, ULK1, TSC1, ATG14, ATG13

Collection: PFOCR Pathways 2023
